# N6-methyladenosine-containing RNA binding (GO:1990247)

Organism: Rattus norvegicus
Source: miEAA, GO Annotations indirect mature

microRNAs (1):
rno-miR-141-3p
